Phenotype: Abnormal muscle tone
Species: Homo sapiens
Database: Human Phenotype Ontology gene annotations
Identifier: HP:0003808
Parent terms: is a Abnormal muscle physiology
Child terms with annotated genes: Hypotonia (1961); Hypertonia (1223)
Further genes annotated only to more specific terms: 2302

Genes with this phenotype in their diseases (12):
- CDKL5 (cyclin dependent kinase like 5): Atypical Rett syndrome (ORPHA:3095, frequent); CDKL5-deficiency disorder (ORPHA:505652, frequent)
- DCX (doublecortin): Lissencephaly type 1 due to doublecortin gene mutation (ORPHA:2148, frequent)
- NTNG1 (netrin G1): Atypical Rett syndrome (ORPHA:3095, frequent)
- MOCS1 (molybdenum cofactor synthesis 1): sulfite oxidase deficiency due to molybdenum cofactor deficiency type A (OMIM:252150)
- TXN2 (thioredoxin 2): Combined oxidative phosphorylation defect type 29 (ORPHA:478029, very frequent)
- RELN (reelin): Lissencephaly syndrome, Norman-Roberts type (ORPHA:89844, frequent)
- NDE1 (nudE neurodevelopment protein 1): Lissencephaly syndrome, Norman-Roberts type (ORPHA:89844, frequent)
- MDGA2 (MAM domain containing glycosylphosphatidylinositol anchor 2): developmental and epileptic encephalopathy 122 (OMIM:621608, 1/1)
- KATNB1 (katanin regulatory subunit B1): Lissencephaly syndrome, Norman-Roberts type (ORPHA:89844, frequent)
- GABBR2 (gamma-aminobutyric acid type B receptor subunit 2): Atypical Rett syndrome (ORPHA:3095, frequent)
- SMC1A (structural maintenance of chromosomes 1A): Atypical Rett syndrome (ORPHA:3095, frequent)
- MECP2 (methyl-CpG binding protein 2): Atypical Rett syndrome (ORPHA:3095, frequent); Rett syndrome (ORPHA:778, frequent)

Genes in whose patients this phenotype was looked for and not seen (1):
- GTPBP2 : Jaberi-Elahi syndrome (OMIM:617988, 0/1)
